# PMC8481886-Table 1.xlsx-A Subsets-Fetal MSC Bone Marrow MSC Adipose Tissue MSC MSC

Organism: Homo sapiens
Source: Enrichr library Rummagene transcription factors
Set type: gene sets mined from supplementary tables of open-access papers
Resource: https://rummagene.com/

Genes (20):
- SGCD (sarcoglycan delta)
- PDE1C (phosphodiesterase 1C)
- SLC22A23 (solute carrier family 22 member 23)
- GHDC (GH3 domain containing)
- MAFB (MAF bZIP transcription factor B)
- KCNK2 (potassium two pore domain channel subfamily K member 2)
- TMEM119 (transmembrane protein 119)
- AK5 (adenylate kinase 5)
- STEAP2 (STEAP2 metalloreductase)
- PTGIS (prostaglandin I2 synthase)
- HEPH (hephaestin)
- NCALD (neurocalcin delta)
- SYT7 (synaptotagmin 7)
- TIAM1 (TIAM Rac1 associated GEF 1)
- SNTB1 (syntrophin beta 1)
- HOXA4 (homeobox A4)
- ENPP2 (ectonucleotide pyrophosphatase/phosphodiesterase 2)
- PENK (proenkephalin)
- EBF3 (EBF transcription factor 3)
- FAM180A (family with sequence similarity 180 member A)

Study: PMC8481886
